# hsa-miR-622

Organism: Homo sapiens
Source: Harmonizome dataset TargetScan Predicted Conserved microRNA Targets
Set type: microRNA
Association: target gene-microRNA associations predicted using conserved miRNA seed sequences
Measurement: association by computational motif search

microRNA 622. microRNAs (miRNAs) are short (20-24 nt) non-coding RNAs that are involved in post-transcriptional regulation of gene expression in multicellular organisms by affecting both the stability and translation of mRNAs. miRNAs are transcribed by RNA polymerase II as part of capped and polyadenylated primary transcripts (pri-miRNAs) that can be either protein-coding or non-coding. The primary transcript is cleaved by the Drosha ribonuclease III enzyme to produce an approximately 70-nt stem-loop precursor miRNA (pre-miRNA), which is further cleaved by the cytoplasmic Dicer ribonuclease to generate the mature miRNA and antisense miRNA star (miRNA*) products. The mature miRNA is incorporated into a RNA-induced silencing complex (RISC), which recognizes target mRNAs through imperfect base pairing with the miRNA and most commonly results in translational inhibition or destabilization of the target mRNA. The RefSeq represents the predicted microRNA stem-loop. [provided by RefSeq, Sep 2009] (NCBI Entrez Gene Database, 693207)

Genes (322):
SFXN1, PPARD, YTHDF1, WBP2NL, SLC5A3, USP9X, KCNB1, VIPAS39, ANKS1A, EIF1AX, SUSD4, RUMY1, TP53INP1, RUMY4, INSIG2, SPTY2D1, TRUB2, BTK, FRAS1, CDK8, RUMY2, TTC17, SS18, SLC25A4, EYA1,
NAA25, MBD2, FAM53C, SCN2B, ING1, SMCHD1, SPIRE1, ARID4A, NR1H3, TRAF6, DBNDD2, TM4SF1, GLTP, ZEB2, BICRAL, GDPD5, NDST1, HDX, FKBP15, CMTM3, MALL, ANKRD13B, CACNG2, TBC1D14, RAB10,
FOXJ3, CCDC14, SALL1, RXRB, NFAT5, CSRNP3, PKIG, GPC6, ZFYVE19, STX6, SORT1, TXLNG, DYRK2, RNF220, LARGE1, CAMTA1, SLC35D1, KDM6A, NCS1, GPHRB, TMEM47, NFYA, GPHRA, DLX6, PAPOLA,
APPL1, ZDHHC2, MAFB, SRSF1, ATP2B1, SATB1, PAFAH1B1, PSEN1, RARG, TIAL1, CDS2, ATP5MG, RIMBP2, SLAIN2, CD300E, TRIB2, MYL12A, KLHL14, EIF2B1, ATXN7L1, ZC3H10, RNF24, USP25, TGIF1, PHACTR2,
HES2, RNF125, HTR2C, TMEM233, DKK2, LSM11, SLC16A10, TMCO1, TNPO3, RBM12B, EZH1, GAPVD1, DDX23, E2F1, EYA4, TMEM43, USP24, YAF2, ZNF282, PRKACA, CLDN11, AGAP3, DLL4, SHISAL1, KCNC1,
MBNL1, FRS2, DTX3, RALGPS1, TSKU, KIF5C, RAB1A, PDSS1, KLF14, ANKFY1, NOL4L, TLK2, TRAPPC3, TNRC6B, ALPL, FKBP2, COL2A1, TAMALIN, STIM2, TPRG1, TENM2, SYT11, SPOPL, SERBP1, TARBP2,
MNT, FBXW7, SHANK3, CRACD, PRP4K, TCF7L2, CNTNAP2, FXR2, EN1, MAP4K4, CXCR4, ELOVL2, ELAPOR1, TIMP2, ZFAND5, DCUN1D5, GPHN, UBE2K, VPS37A, MIDEAS, ROCK2, PBX1, BCORL1, ZMYND19, DDX5,
KIAA1549L, ARL4D, CNTD1, DNAJB1, FBRS, MEFV, BNIP2, LMX1A, TSHZ2, RTF1, ISL2, ADA2, PPARA, IQSEC1, SOX11, WWC3, FAM171B, PTPRD, ZBTB18, SPPL3, PCM1, ABHD12, FZD3, AGFG1, GRID2IP,
NCK1, KCNK2, PPIP5K1, CELF2, BCR, RPS10-NUDT3, LINGO1, NUDT3, GRIP2, UBP1, ARPP19, POPDC1, MPHOSPH8, PEA15, PRXL2A, TRAF7, RPP14, SIDT2, SETD7, FGF9, CCDC88A, DMAC1, EFNB1, TRAF3, EDNRA,
HMGXB3, JDP2, LRTOMT, TENT4B, RUNDC3A, TMEM268, SAMD12, TRPS1, JARID2, UBE2Q1, SOX1, EHD1, CUX2, ROBO2, OTULIN, CTDNEP1, SCN1A, E2F4, ZFP3, MOB3B, KLF3, PDGFB, TAB1, TBC1D22B, HYCC2,
GRIN2D, TNFRSF19, GAB1, RAB14, MRPS25, METTL13, TSPAN3, ADGRE5, MAN1A2, POU4F1, PHLDA3, KMT2C, DSEL, BTG1, MDGA1, UBFD1, SCML4, KCNA6, RPA1, CPEB2, ST3GAL1, PTGFRN, PGRMC2, SCAI, SSR1,
ZYG11B, RUBCN, STXBP4, SDC3, NSD2, ZNF740, ZMYM2, SLC27A4, TAFA5, IRF2BP2, KDM7A, SEZ6L, CDC42BPB, TOR1AIP2, MOB1B, BBC3, PRKAA2, PHIP, DUSP16, PTBP2, CTDSPL2, MYCBP, ZNF747, CA5B, CYP26B1,
RAB4B, ARID2, ANKH, LINC03040, CBX5, NUFIP2, LEP, MAP3K2, SLC12A5, TTC9, SP1, PRR14L, KHNYN, TET2, KLF12, RUNX1T1, HEYL, MTDH, LOX, LPP, IGFBP5, TANC2

Link: http://www.targetscan.org/cgi-bin/targetscan/vert_70/targetscan.cgi?mirg=hsa-miR-622
